protein localization to kinetochore involved in kinetochore assembly
Homo sapiens, Gene Ontology annotations

Any protein localization to kinetochore that is involved in kinetochore assembly.

Identifier: GO:1903394
Synonyms: protein localisation to kinetochore involved in kinetochore assembly
Parent terms: is a protein localization to kinetochore; part of kinetochore assembly
Aspect: biological process
Evidence codes: IBA biological aspect of ancestor

Genes annotated directly (1):
- KNTC1 (kinetochore associated 1): involved in, IBA
